Relations of Homo sapiens GH2 in curated interaction databases, through Pathway Commons

GH2 interacts with GHR (HPRD) [PMID 1955498]; ISCA1 (IntAct/BioGRID) [PMID 26186194, 28514442, 33961781]; METAP1 (IntAct/BioGRID) [PMID 26186194, 28514442, 33961781]; S100P (BioGRID) [PMID 36233301]; UBR2 (BioGRID) [PMID 33961781].